Organism: Homo sapiens
Source: miEAA, miRWalk Diseases mature

microRNAs (9):
hsa-let-7a-5p hsa-let-7c-5p hsa-let-7d-5p hsa-let-7e-5p hsa-let-7f-5p hsa-miR-151a-5p hsa-miR-28-5p hsa-miR-708-3p hsa-miR-98-5p

microRNA set: Thrombocythemia Essential
